Organism: Homo sapiens
Source: Enrichr library Pfam InterPro Domains
Set type: genes whose proteins contain a domain or belong to a family
Resource: ftp://ftp.ebi.ac.uk/pub/databases/interpro/

Genes (49):
- COL21A1 (collagen type XXI alpha 1 chain)
- ITGA2 (integrin subunit alpha 2)
- IPR002035
- ANTXR1 (ANTXR cell adhesion molecule 1)
- ANTXR2 (ANTXR cell adhesion molecule 2)
- COL14A1 (collagen type XIV alpha 1 chain)
- COCH (cochlin)
- CACNA2D4 (calcium voltage-gated channel auxiliary subunit alpha2delta 4)
- COL6A5 (collagen type VI alpha 5 chain)
- VWF (von Willebrand factor)
- ITIH6 (inter-alpha-trypsin inhibitor heavy chain family member 6)
- C2 (complement C2)
- MATN3 (matrilin 3)
- COL6A3 (collagen type VI alpha 3 chain)
- ITGA10 (integrin subunit alpha 10)
- VWA5A (von Willebrand factor A domain containing 5A)
- ITGAM (integrin subunit alpha M)
- COL6A6 (collagen type VI alpha 6 chain)
- COL12A1 (collagen type XII alpha 1 chain)
- VWA1 (von Willebrand factor A domain containing 1)
- CLCA1 (chloride channel accessory 1)
- MATN1 (matrilin 1)
- CLCA4 (chloride channel accessory 4)
- COL6A2 (collagen type VI alpha 2 chain)
- ITGAX (integrin subunit alpha X)
- ITGA11 (integrin subunit alpha 11)
- CFB (complement factor B)
- COL22A1 (collagen type XXII alpha 1 chain)
- ITGAL (integrin subunit alpha L)
- CLCA2 (chloride channel accessory 2)
- CACHD1 (cache domain containing 1)
- MATN4 (matrilin 4)
- COL28A1 (collagen type XXVIII alpha 1 chain)
- ITIH3 (inter-alpha-trypsin inhibitor heavy chain 3)
- VWA2 (von Willebrand factor A domain containing 2)
- VWA3B (von Willebrand factor A domain containing 3B)
- COL7A1 (collagen type VII alpha 1 chain)
- SVEP1 (sushi, von Willebrand factor type A, EGF and pentraxin domain containing 1)
- MATN2 (matrilin 2)
- CACNA2D2 (calcium voltage-gated channel auxiliary subunit alpha2delta 2)
- ITIH1 (inter-alpha-trypsin inhibitor heavy chain 1)
- ITIH2 (inter-alpha-trypsin inhibitor heavy chain 2)
- COL6A1 (collagen type VI alpha 1 chain)
- ITIH5 (inter-alpha-trypsin inhibitor heavy chain 5)
- ITIH4 (inter-alpha-trypsin inhibitor heavy chain 4)
- CACNA2D3 (calcium voltage-gated channel auxiliary subunit alpha2delta 3)
- ITGAE (integrin subunit alpha E)
- ITGA1 (integrin subunit alpha 1)
- PARP4 (poly(ADP-ribose) polymerase family member 4)

Gene list: VWF A
